REACTOME_FIBRIN_FORMATION
Homo sapiens, MSigDB 2026.2.Hs, Reactome pathways

Fibrin formation

Exact source: R-HSA-9769733

Members (13):
SERPINA5, F13B, FGA, F13A1, F2, SERPINC1, FGG, SERPINE2, ITGA2B, FGB, ITGB3, PROC, SERPIND1
